Organism: Homo sapiens
Source: Enrichr library Rummagene signatures
Set type: gene sets mined from supplementary tables of open-access papers
Resource: https://rummagene.com/

Labelled up (244):
ACTA2, ACY1, ADAMTS15, ADAMTS18, ADCY2, ADD2, ADORA1, ADRA1B, AFAP1L2, AGPAT2, AJAP1, ALDH1L2, ALDH3B1, ALPL, ANKRD6, ANXA2, ANXA2P2, ANXA3, APOBEC3B, APOBEC3D, APOBEC3F, APOBEC3G, APOBEC3H, ARHGAP23, ARHGAP29,
ATF3, BFSP1, BHLHE41, BLVRB, BMF, BMPR1B, BOC, CA2, CACNG6, CARD10, CAV1, CAV2, CCDC3, CD248, CD74, CDC42EP1, CDKN1C, CDON, CDRT4, CEBPD, CFAP20DC, CHAC1, CHCHD10, CHRFAM7A, CHRNA7,
CLDN1, CNTN2, CNTN6, CNTNAP2, COL24A1, COL25A1, COL4A1, COL8A1, CP, CRYBA1, CRYBB1, CSDC2, CSRP1, CXCL1, CXCL2, CXCL3, DBX1, DBX2, DHRS11, DHRS3, DIRAS2, DLG2, ECM1, EGFL7, EMILIN3,
EMP3, EPHX2, ETS1, F2RL1, FABP3, FAM107A, FAM124A, FAP, FAT4, FBN2, FECH, FOSL2, FRY, FRZB, FXYD5, GALK1, GAS1, GBX1, GDF15, GREM1, HES3, HMOX1, HOXA2, HSD17B14, HSPA4L,
HTRA3, ICAM1, ID4, IFI27, IFI27L1, IFI27L2, IFITM2, IFITM3, IKZF1, IL1R1, IL27RA, IRX3, ISG15, JDP2, JPH2, KCNB2, KCNJ12, KCNJ18, KCNN3, KIF17, KLF9, KREMEN2, LAMA4, LAMP3, LBX1,
LGALS1, LGI4, LGR5, LHX1, LIMCH1, LMTK1, LOXL1, LOXL2, MAMLD1, MAP3K8, MAPK11, MAPK12, MATN2, ME1, MERTK, MOCOS, MUSTN1, MYL9, N4BP3, NAV1, NEO1, NEXMIF, NMU, NOS3, NPY2R,
NQO1, NRIP3, NTRK1, NTRK3, OLFML3, OMA1, OPTN, OR51E2, P3H2, PALLD, PALM3, PAX3, PAX7, PCK2, PCYT1B, PDE1B, PDGFRB, PDLIM2, PFKP, PIEZO1, PIR, PLA2G4A, PLAU, PLP1, PMP22,
POMC, PPM1J, PPP1R1A, PRDM13, PRDM16, PRIMA1, PRR16, PTP4A3, PYGM, RAB31, RASGEF1B, RBM20, RELB, RGS10, RIMS4, RIPOR2, RND2, RRAS, RYR1, SAMD12, SCUBE2, SDC4, SDSL, SEC14L5, SEMA3B,
SERPINB8, SERPINB9, SH2D5, SLC16A10, SLC5A12, SLC7A5, SORL1, SP140, SP140L, SP8, SPACA6, SPON2, SST, SSUH2, ST6GAL2, STAR, STMN2, SUSD2, SYNJ2, SYTL1, TBC1D30, TENT5B, TFPI2, TKTL1, TMEM132D,
TMEM176A, TMEM176B, TMEM255A, TNC, TNFAIP2, TNFAIP3, TNFRSF9, TPM1, TPM2, TPPP3, TRIB3, TRPV3, TSPAN15, TUNAR, UAP1L1, UCP2, VWA1, ZNF185, ZNF703

Gene list: PMC4686761-ncomms10068-s3.xlsx-S2A-NSC Up specific-Supplementary Data 2A - Expression Of Up-Regulated Genes 2 Fold Change Specifically In NSC PTEN- - Vs NSC PTEN
Study: PMC4686761
